# Adenocarcinoma

Organism: Homo sapiens
Source: Harmonizome dataset DisGeNET Gene-Disease Associations
Set type: disease
Association: gene-disease associations curated from genetic association studies
Measurement: genetic association by data aggregation from genome-wide association and other genetic association studies

A type of carcinoma derived from glandular tissue or in which tumor cells form recognizable glandular structures.. A malignant epithelial tumor with a glandular organization. (Experimental Factor Ontology, EFO_0000228)

Genes (3046):
A1CF, ABCA1, ABCA3, ABCB1, ABCB6, ABCC1, ABCC11, ABCC2, ABCC3, ABCC4, ABCC5, ABCE1, ABCF1, ABCF2, ABCG1, ABCG2, ABHD11, ABL1, ABL2, ACACA, ACACB, ACAD8, ACAT2, ACCS, ACE,
ACE2, ACIN1, ACKR3, ACKR5, ACLY, ACOT11, ACOT13, ACOXL, ACP5, ACSL4, ACSL5, ACSS2, ACTA2, ACTB, ACTG1, ACTN4, ACTR10, ACTR1B, ACTR2, ACTR3B, ACTR3C, ACTRT3, ACVR1, ACVR1B, ACVR2A,
ACY1, ADA, ADAM12, ADAM17, ADAM28, ADAM9, ADAMTS7, ADAR, ADARB1, ADCY1, ADCYAP1R1, ADGRA2, ADGRG1, ADGRG6, ADH1C, ADIPOQ, ADIPOR1, ADIPOR2, ADM, ADORA2A, ADRA1A, ADRA2B, ADRB1, ADRB2, ADSS1,
AEBP1, AFAP1, AFDN, AFF4, AFP, AGER, AGMAT, AGO2, AGPAT2, AGR2, AGRN, AGT, AGTR1, AHCY, AHNAK, AHR, AHSA1, AICDA, AIFM1, AIM2, AIMP2, AK1, AK2, AK4, AK5,
AKAP12, AKR1A1, AKR1B1, AKR1B10, AKR1C1, AKR1C2, AKR1C3, AKT1, AKT1S1, AKT2, ALB, ALCAM, ALDH18A1, ALDH1A1, ALDH1A2, ALDH1A3, ALDH2, ALDH3A1, ALDOA, ALK, ALKBH3, ALKBH5, ALOX12B, ALOX15B, ALOX5,
ALOX5AP, ALPI, ALPP, AMACR, AMH, AMOT, AMPD1, AMY1A, AMY1B, AMY1C, ANAPC11, ANG, ANGPT1, ANGPT2, ANGPTL4, ANKRD40CL, ANLN, ANP32A, ANP32B, ANP32D, ANPEP, ANTXR2, ANXA1, ANXA10, ANXA2,
ANXA4, ANXA5, ANXA6, APAF1, APC, APC2, APEX1, APLN, APOA1, APOB, APOBEC1, APOBEC3B, APOC1, APOE, APOM, APP, APPBP2, APRT, AQP1, AQP3, AQP4, AQP5, AR, ARAF, AREG,
ARF6, ARFIP2, ARG1, ARHGAP1, ARHGAP21, ARHGAP24, ARHGAP35, ARHGDIA, ARHGEF2, ARHGEF5, ARHGEF7, ARID1A, ARID1B, ARID2, ARIH1, ARL14, ARMC8, ARMH1, ARR3, ARRB1, ARRB2, ARSA, ARTN, ASAP3, ASCC1,
ASCL1, ASF1A, ASIP, ASPA, ASPH, ASPM, ASS1, ASXL3, ASZ1, ATAD2, ATAD3A, ATAD3B, ATF1, ATF4, ATF6, ATG16L1, ATG16L2, ATG3, ATG5, ATM, ATMIN, ATN1, ATOH1, ATOH8, ATP12A,
ATP1A3, ATP2C1, ATP4A, ATP5F1D, ATP5PD, ATP7A, ATP7B, ATR, ATXN1, ATXN2, AURKA, AURKB, AURKC, AVP, AXIN1, AXIN2, AXL, AZGP1, AZIN2, B2M, B3GNT7, B4GALT1, BAALC, BABAM1, BACH1,
BAG1, BAG3, BAP1, BARD1, BARX1, BATF2, BAX, BAZ1A, BBS2, BCAR1, BCAS3, BCHE, BCL11A, BCL2, BCL2A1, BCL2L1, BCL2L11, BCL2L2, BCL3, BCL7B, BCR, BCS1L, BDKRB1, BDKRB2, BDNF,
BECN1, BEX1, BEX4, BEX5, BFAR, BGN, BHLHE40, BHLHE41, BICC1, BIK, BIRC3, BIRC5, BLACAT1, BMAL2, BMI1, BMP1, BMP2, BMP3, BMP4, BMP5, BMPR1A, BMX, BNIP2, BNIP3, BOC,
BOK, BPI, BPIFA2, BPIFB1, BPTF, BPY2, BPY2B, BPY2C, BRAF, BRCA1, BRCA2, BRD7, BRD8, BRMS1, BRMS1L, BRS3, BSG, BTBD9, BTG3, BTLA, BTNL2, BZW1, BZW2, C11orf65, C12orf75,
C18orf54, C1D, C2, C3, C5orf34, CA1, CA11, CA12, CA2, CA8, CA9, CABLES1, CABLES2, CACNA1C, CADM1, CALB2, CALCR, CALM1, CALM2, CALM3, CALR, CALU, CAMK1D, CAMK2B, CAMK4,
CAMKK2, CAMKMT, CAMKV, CANX, CAPG, CAPN1, CAPN8, CAPS, CASP1, CASP14, CASP3, CASP7, CASP8, CASP9, CASR, CAST, CASTOR1, CAT, CAV1, CAVIN2, CAVIN3, CBLC, CBLL2, CBLN2, CBX3,
CBX7, CCAR2, CCBE1, CCDC34, CCDC54, CCDC6, CCDC66, CCDC8, CCK, CCKBR, CCL1, CCL14, CCL18, CCL19, CCL2, CCL20, CCL21, CCL22, CCL28, CCL3, CCL4, CCL4L1, CCL4L2, CCL5, CCN1,
CCN2, CCN3, CCN4, CCN5, CCNA2, CCNB1, CCNB2, CCNC, CCND1, CCND2, CCNE1, CCNL2, CCNY, CCR3, CCR4, CCR5, CCR6, CCR7, CCRL2, CCT4, CCT5, CD109, CD151, CD200, CD24,
CD247, CD274, CD276, CD28, CD34, CD36, CD38, CD40, CD40LG, CD44, CD46, CD47, CD55, CD58, CD6, CD68, CD69, CD74, CD80, CD82, CD9, CD99, CDC20, CDC25A, CDC25B,
CDC25C, CDC42, CDC42BPB, CDC7, CDC73, CDCA2, CDCA7, CDCP1, CDH1, CDH13, CDH17, CDH2, CDH23, CDH3, CDK1, CDK10, CDK12, CDK2, CDK2AP2, CDK4, CDK5, CDK5R1, CDK5RAP3, CDK6, CDK8,
CDK9, CDKN1A, CDKN1B, CDKN1C, CDKN2A, CDKN2B, CDKN3, CDX1, CDX2, CEACAM1, CEACAM21, CEACAM3, CEACAM4, CEACAM5, CEACAM6, CEACAM7, CEBPA, CEBPB, CELA3B, CENPA, CENPE, CENPU, CEP55, CEP72, CETN1,
CFAP44, CFB, CFDP1, CFH, CFHR1, CFI, CFL1, CFLAR, CFTR, CHD1, CHD1L, CHD4, CHD5, CHEK1, CHEK2, CHGA, CHL1, CHPF, CHPT1, CHRDL2, CHRNA3, CHRNA4, CHRNA5, CHRNA7, CHRNB4,
CHUK, CIB1, CIC, CIDEC, CIMAP1A, CIMIP1, CIP2A, CISD2, CISH, CKAP2L, CKAP4, CKB, CKMT1A, CKMT1B, CLCA2, CLCF1, CLCN3, CLDN1, CLDN10, CLDN15, CLDN18, CLDN2, CLDN3, CLDN4, CLDN5,
CLDN6, CLDN7, CLEC10A, CLEC14A, CLEC3A, CLIC4, CLPTM1L, CLSTN1, CLU, CMA1, CMTR2, CNMD, CNOT12, CNOT9, CNR1, CNR2, CNTFR, CNTN1, COL10A1, COL11A1, COL18A1, COL1A1, COL1A2, COL2A1, COL3A1,
COL4A2, COL4A5, COL5A1, COL8A1, COLQ, COMMD3-BMI1, COPB2, COPS5, COPS6, COX5A, COX7A1, COX8A, CP, CPA3, CPEB1, CPM, CPOX, CPQ, CPS1, CPSF3, CPSF4, CRABP2, CRB3, CREB1, CREBBP,
CRHR2, CRIM1, CRISP2, CRISP3, CRK, CRKL, CRLS1, CRMP1, CRNKL1, CRP, CRTC1, CRTC3, CRYGD, CRYZ, CSAD, CSE1L, CSF1R, CSF2, CSF3, CSNK1E, CSRP3, CST1, CST6, CTAG1A, CTAG1B,
CTBP1, CTC1, CTH, CTHRC1, CTLA4, CTNNB1, CTNNBIP1, CTNND1, CTNND2, CTRC, CTSA, CTSB, CTSD, CTSE, CTSL, CTTN, CTTNBP2, CUBN, CUEDC2, CUL3, CUL4B, CUX1, CX3CL1, CX3CR1, CXADR,
CXCL1, CXCL10, CXCL11, CXCL12, CXCL13, CXCL14, CXCL17, CXCL3, CXCL5, CXCL8, CXCR2, CXCR4, CXCR6, CYGB, CYLD, CYP17A1, CYP19A1, CYP1A1, CYP1A2, CYP1B1, CYP21A2, CYP24A1, CYP26A1, CYP2A13, CYP2A6,
CYP2B6, CYP2E1, CYP2W1, CYP3A4, CYP3A5, CYP7B1, DAB2, DACH1, DAP, DAPK1, DAPK3, DCAF4, DCBLD1, DCC, DCK, DCLK1, DCLK3, DCN, DCTD, DCTN4, DCTN6, DCXR, DDAH1, DDB1, DDB2,
DDC, DDIT4, DDR1, DDR2, DDX53, DDX59, DECR1, DEDD, DEFB1, DEK, DENND1A, DENND5B, DEPDC1, DEPTOR, DERL2, DGKA, DGUOK, DHDDS, DHFR, DHRS11, DHX15, DHX9, DIAPH3, DICER1, DIO3,
DIP2A, DIP2B, DKK1, DKK2, DKK3, DKK4, DLC1, DLD, DLK1, DLL1, DLL3, DMBX1, DMTN, DNAI7, DNAJB4, DNER, DNLZ, DNM1L, DNMT1, DNMT3A, DNMT3B, DOC2A, DOCK2, DOCK3, DOCK4,
DOK2, DOT1L, DPEP1, DPP4, DPT, DPYD, DPYSL3, DRC8, DRG1, DROSHA, DSG3, DTL, DUOX1, DUOX2, DUSP1, DUSP2, DUSP4, DUSP6, DVL3, DYNLL1, DYRK1B, DYRK2, E2F1, E2F3, E2F4,
E2F7, EAF2, EBNA1BP2, ECRG4, ECT2, ECT2L, EDAR, EDIL3, EDN1, EDN3, EDNRA, EDNRB, EED, EEF1A1, EEF1A2, EEF2, EEF2K, EFEMP1, EFHD2, EFNA1, EFNB2, EGF, EGFL6, EGFR, EGLN1,
EGLN2, EGR1, EIF1AX, EIF2AK1, EIF2AK2, EIF2B1, EIF2B4, EIF2B5, EIF3A, EIF3E, EIF3F, EIF4A2, EIF4E, EIF4EBP1, EIF4ENIF1, EIF4G1, EIF4G2, EIF4H, EIF5, EIF5A, EIF5A2, EIF5AL1, ELANE, ELAPOR1, ELAVL1,
ELAVL2, ELF3, ELK1, ELK3, ELMO1, ELOVL5, EMD, EMG1, EMILIN2, EML4, EMX2, ENC1, ENG, ENKUR, ENO1, ENO2, ENTPD1, EP300, EPAS1, EPB41L3, EPB41L4B, EPC1, EPC2, EPCAM, EPHA1,
EPHA2, EPHA3, EPHA4, EPHA5, EPHA7, EPHA8, EPHB1, EPHB2, EPHB4, EPHB6, EPHX1, EPO, EPOR, EPX, ERAP1, ERBB2, ERBB3, ERBB4, ERCC1, ERCC2, ERCC4, EREG, ERG, ERGIC3, ERICH6B,
ERN1, ERP29, ERP44, ERRFI1, ERVW-1, ESD, ESPL1, ESR1, ESR2, ESRP1, ESRRA, ESRRB, ESS2, ESYT2, ETS1, ETS2, ETV1, ETV4, ETV5, ETV6, EWSR1, EXT2, EYA2, EYA4, EZH1,
EZH2, EZR, F11, F11R, F2, F2R, F2RL1, F2RL2, F2RL3, F3, F9, FA2H, FAAH, FABP1, FABP4, FABP6, FADD, FADS2, FAIM2, FAM111B, FAM13A, FAM193A, FAM20C, FAM227B, FAM53B,
FAN1, FANCA, FANCC, FAS, FASLG, FASN, FASTK, FAT4, FBL, FBLN1, FBLN2, FBXL20, FBXL7, FBXO11, FBXO22, FBXW11, FBXW7, FCER1G, FCGR3A, FECH, FEN1, FER, FERMT1, FERMT2, FES,
FGA, FGF1, FGF13, FGF2, FGF22, FGF23, FGF4, FGF7, FGF9, FGFBP1, FGFR1, FGFR2, FGFR3, FGFR4, FGL1, FHIT, FHL1, FKBP11, FKBP4, FKBP5, FLCN, FLNA, FLOT1, FLOT2, FLT1,
FLT3, FLT4, FMN1, FMR1NB, FN1, FNDC3B, FOLH1, FOLR1, FOLR2, FOS, FOSB, FOSL1, FOXA1, FOXA2, FOXC1, FOXC2, FOXD3, FOXF1, FOXM1, FOXO1, FOXO3, FOXP1, FOXP3, FOXP4, FPGS,
FRAT1, FREM2, FRG1, FRY, FRZB, FSBP, FSCN1, FSD1, FSD1L, FST, FSTL1, FTH1, FUS, FUT1, FUT2, FUT3, FUT4, FUT5, FUT6, FUT7, FUT9, FXN, FXYD3, FYN, G6PD,
GABBR1, GABBR2, GABPA, GABRA3, GAD1, GADD45A, GADD45B, GADL1, GAGE1, GAL, GALK2, GALNT14, GALNT3, GALNT6, GAPDH, GAR1, GARRE1, GART, GAS6, GASK1B, GAST, GATA1, GATA2, GATA3, GATA4,
GATA5, GATA6, GBE1, GBP1, GBX2, GCC2, GCLC, GDE1, GDF15, GDF2, GDF7, GEM, GEMIN4, GGA2, GGPS1, GH1, GHR, GHRL, GINS2, GINS4, GIP, GIPC1, GIPC2, GJA1, GJB1,
GJB2, GJB6, GK5, GKN1, GKN2, GLB1, GLI1, GLI2, GLIPR1, GLO1, GLRX, GLS, GLS2, GMDS, GMPR2, GNAI2, GNAO1, GNAS, GNG11, GNG12, GNGT1, GNMT, GNPNAT1, GOLGA5, GOLM1,
GOPC, GORASP1, GORASP2, GOT1, GOT2, GPATCH1, GPBAR1, GPC1, GPC3, GPC5, GPHN, GPI, GPR143, GPR158, GPR180, GPR35, GPR42, GPRC5A, GPSM1, GPX2, GPX3, GPX4, GPX7, GRAP2, GRB2,
GRB7, GREM1, GRIA2, GRK2, GRK6, GRP, GRPR, GRWD1, GSK3B, GSN, GSR, GSTK1, GSTM1, GSTM2, GSTM4, GSTP1, GSTT1, GTF2H1, GUCA2A, GUCY2C, GUCY2F, GUK1, GUSB, GZMB, H1-10,
H2AX, H2BC4, HADHB, HAGH, HAVCR2, HBE1, HCLS1, HDAC1, HDAC2, HDAC6, HDAC7, HDAC9, HDGF, HEATR6, HELLS, HERC2, HES1, HES6, HES7, HEXIM1, HEY1, HFE, HGD, HGF, HHIP,
HHLA2, HIC1, HIF1A, HIF1AN, HIP1, HK1, HK2, HLA-A, HLA-B, HLA-C, HLA-DQA1, HLA-DQA2, HLA-DQB1, HLA-F, HMGA1, HMGA2, HMGB1, HMGB2, HMGB3, HMMR, HMOX1, HNF1A, HNF1B, HNF4A, HNRNPA1,
HNRNPD, HNRNPK, HOMER2, HOPX, HORMAD1, HOXA10, HOXA11, HOXA13, HOXA3, HOXA4, HOXA5, HOXA9, HOXB13, HOXB2, HOXB3, HOXB4, HOXB7, HOXB9, HOXC10, HOXC13, HP, HPGD, HPGDS, HPN, HPR,
HPRT1, HPSE, HRAS, HRH4, HS6ST2, HSD17B10, HSD17B13, HSD17B7, HSF1, HSP90AA1, HSP90B1, HSPA12A, HSPA14, HSPA1A, HSPA1B, HSPA4, HSPA5, HSPA8, HSPA9, HSPB1, HSPB2, HSPB3, HSPD1, HSPE1, HSPH1,
HTATIP2, HTR3C, HTRA1, HUWE1, HYKK, IAPP, ICAM1, ICOS, ID1, ID3, ID4, IDH1, IDH3A, IDO1, IFI27, IFIT2, IFIT3, IFITM1, IFITM3, IFNA1, IFNA13, IFNA2, IFNAR1, IFNB1, IFNG,
IGBP1, IGF1, IGF1R, IGF2, IGF2BP1, IGF2BP3, IGF2R, IGFBP2, IGFBP3, IGFBP4, IGFBP6, IGFBP7, IKBKB, IKZF1, IKZF3, IL10, IL11, IL12RB2, IL15, IL17A, IL17B, IL17C, IL17D, IL17F, IL17RA,
IL18, IL1A, IL1B, IL1R2, IL1RAP, IL2, IL22, IL23R, IL24, IL25, IL2RA, IL2RB, IL32, IL33, IL33R, IL37, IL38, IL4, IL4I1, IL6, IL6R, IL7, IL7R, IL9, ILK,
IMMT, IMP3, IMPDH2, INF2, ING4, INHBA, INS, INSL4, INSM1, INSR, INSRR, INSYN2B, IPO4, IPO5, IQGAP1, IQSEC1, IRAG2, IRAK1, IRAK2, IREB2, IRF1, IRF3, IRF4, IRF8, IRS1,
IRS2, IRX5, ISG20, ISYNA1, ITGA11, ITGA2, ITGA3, ITGA5, ITGA6, ITGA8, ITGB1, ITGB2, ITGB4, ITIH5, ITPKA, ITPRIPL1, JAG1, JAG2, JAK1, JAK2, JMJD4, JMJD6, JUN, JUNB, JUND,
KAT2B, KCNH1, KCNH2, KCNIP4, KCNJ4, KCNK15, KCNK3, KCNMA1, KCNQ1, KCTD11, KDM1A, KDM2A, KDM3A, KDM4B, KDM4D, KDM5C, KDM6A, KDR, KEAP1, KHDRBS1, KHDRBS2, KHSRP, KIAA1217, KIDINS220, KIF13A,
KIF14, KIF15, KIF16B, KIF18A, KIF18B, KIF20A, KIF23, KIF2A, KIF2C, KIF4A, KIF5B, KIR3DL1, KISS1, KISS1R, KIT, KITLG, KL, KLF10, KLF12, KLF15, KLF17, KLF4, KLF5, KLF6, KLF8,
KLHL1, KLK1, KLK11, KLK13, KLK14, KLK15, KLK3, KLK4, KLK5, KLK6, KMT2A, KMT2C, KMT2D, KNG1, KPNA2, KPNB1, KRAS, KRIT1, KRT13, KRT16, KRT17, KRT18, KRT19, KRT20, KRT5,
KRT6A, KRT6B, KRT7, KRT8, KRTAP8-1, KSR2, L1CAM, L1TD1, LAD1, LAMA1, LAMA2, LAMA3, LAMA5, LAMB1, LAMC1, LAMC2, LAMP2, LAMP3, LAMTOR2, LANCL1, LAPTM4B, LARP6, LAT, LATS1, LATS2,
LAYN, LCK, LCN2, LDB2, LDHA, LDHB, LDHC, LDLR, LDOC1, LEF1, LEP, LEPR, LETM1, LGALS1, LGALS3, LGALS4, LGALS9, LGR5, LGR6, LHCGR, LHX3, LHX6, LIAT1, LIFR, LIG4,
LILRB1, LILRB2, LIMA1, LIMD1, LIMS1, LIN28A, LIN28B, LIN54, LIPE, LIPH, LLGL1, LMNA, LMNB1, LMNB2, LMO3, LMTK1, LNPEP, LOC102724428, LORICRIN, LOX, LOXL1, LOXL2, LPA, LPAR1, LPAR2,
LPAR3, LPCAT1, LPIN1, LPL, LPP, LRIG1, LRP1, LRP10, LRP12, LRP1B, LRPPRC, LRRK2, LSAMP, LSP1, LTA, LTB4R2, LUM, LXN, LYN, LYNX1, LYPD5, MACC1, MACF1, MAD1L1, MAD2L1,
MAFG, MAGEA2, MAGEA4, MAGEA6, MAGEB6, MAGT1, MALT1, MAML2, MAMSTR, MAOA, MAP1LC3A, MAP1LC3B, MAP2K1, MAP2K2, MAP2K3, MAP2K4, MAP2K6, MAP2K7, MAP3K1, MAP3K15, MAP3K2, MAP3K3, MAP3K7, MAP3K8, MAP4,
MAP4K4, MAPK1, MAPK14, MAPK3, MAPK4, MAPK8, MAPK8IP2, MAPK9, MAPKAPK2, MARCHF9, MARCKSL1, MARK2, MARK4, MARVELD3, MAS1, MATK, MAU2, MAX, MB, MBD2, MBTPS1, MCAT, MCC, MCL1, MCM10,
MCM2, MCM4, MCM5, MCM8, MCTS1, MDK, MDM2, MDM4, MED1, MED12, MED19, MEGF8, MELTF, MEN1, MEST, MET, METTL3, MFAP1, MFAP5, MFF, MFN2, MFSD2A, MGLL, MGMT, MGST1,
MIA, MIA2, MIB1, MICA, MID1, MIF, MIGA1, MIIP, MINDY4, MIP, MKI67, MLH1, MLH3, MME, MMP1, MMP10, MMP11, MMP12, MMP13, MMP14, MMP15, MMP16, MMP2, MMP3, MMP7,
MMP9, MMRN1, MMUT, MOCS2, MOK, MORF4L1, MORF4L2, MOS, MPC1, MPG, MPO, MPP1, MPST, MPZL2, MPZL3, MRC1, MRE11, MRM2, MRPL12, MRPL28, MRPL41, MRPS5, MRTFB, MS4A1, MSC,
MSH2, MSH3, MSH5, MSH6, MSI1, MSI2, MSLN, MSMB, MSN, MSR1, MSRA, MST1, MSX1, MT-CO1, MT-CO2, MT-ND1, MT-ND5, MT-ND6, MT1G, MTA1, MTA3, MTAP, MTBP, MTDH, MTERF1,
MTHFR, MTO1, MTOR, MTR, MTSS1, MTTP, MTX1, MUC1, MUC16, MUC17, MUC2, MUC21, MUC3A, MUC3B, MUC4, MUC5AC, MUC5B, MUC6, MUC7, MUCL1, MUCL3, MUL1, MUS81, MUTYH, MVD,
MVP, MX2, MXD1, MXI1, MYB, MYBL2, MYBPH, MYC, MYCBP, MYCL, MYCN, MYD88, MYDGF, MYH14, MYLK2, MYNN, MYO16, MYO18B, MYO9B, MYOD1, MYRF, MZF1, NAA10, NAF1, NANOG,
NAPRT, NAPSA, NAT1, NAT2, NBEAL2, NBN, NCAM1, NCAPG, NCAPG2, NCBP1, NCOA3, NCOR1, NCOR2, NDC80, NDRG1, NDRG2, NDUFA13, NDUFC2, NECTIN1, NECTIN3, NECTIN4, NEDD4, NEDD8, NEDD9, NEK1,
NEK10, NEK11, NEK2, NEK4, NELFE, NELL1, NELL2, NEO1, NES, NEU1, NEU3, NEURL1, NEUROD1, NF1, NF2, NFATC1, NFATC2, NFE2L2, NFE2L3, NFIL3, NFIX, NFKB1, NFS1, NGF, NHERF1,
NKX2-1, NKX6-2, NLRP1, NLRP2, NLRP3, NME1, NMI, NMU, NNAT, NOC2L, NOD2, NOLC1, NONO, NOP56, NOP58, NOS1, NOS2, NOS3, NOTCH1, NOTCH2, NOTCH3, NOTCH4, NOX1, NOX4, NOX5,
NPEPPS, NPM1, NPM3, NPPA, NQO1, NQO2, NR0B1, NR1H2, NR1H3, NR1H4, NR1I2, NR1I3, NR2C2, NR2F1, NR2F6, NR3C1, NR3C2, NR4A1, NR5A2, NRAS, NRG1, NRG4, NRK, NRP1, NRP2,
NSD1, NSD3, NSUN3, NT5E, NTHL1, NTN1, NTRK1, NTRK2, NTRK3, NTS, NTSR1, NUCLEOLIN, NUDT1, NUDT21, NUDT6, NUP210, NUP58, NUP62, NUPR1, NXN, NXT1, OCA2, OCIAD2, OCLN, ODC1,
ODF1, ODF4, OGG1, OIP5, OLA1, OLFM4, OLR1, ONECUT2, OPCML, OPN1LW, OPN3, OPRD1, OR12D3, OR1J2, OR5V1, ORAI1, ORAI3, ORM1, OSM, OSMR, OSR1, OTP, OTUD3, OTUD7B, OTX2,
OVOL2, OXTR, P2RY12, P2RY14, P2RY6, PABPC4, PACC1, PADI4, PAEP, PAF1, PAFAH1B1, PAG1, PAIP1, PAK1, PAK3, PAK5, PALB2, PALLD, PAM, PAPSS1, PAQR3, PAQR7, PARD3, PARG, PARK7,
PARP1, PARP6, PAWR, PAX2, PAX6, PAX8, PBK, PCBD1, PCBP4, PCDH7, PCDHGB6, PCNA, PCNP, PCNT, PCNX1, PCP2, PCSK9, PCYT1A, PDC, PDCD1, PDCD1LG2, PDCD2, PDCD4, PDCD5, PDCD6,
PDE3A, PDE4A, PDE4D, PDGFRA, PDGFRB, PDGFRL, PDHX, PDK1, PDK2, PDK4, PDPN, PDX1, PDXP, PDZK1IP1, PEBP1, PEBP4, PECAM1, PEDS1, PEDS1-UBE2V1, PEG10, PELI1, PELP1, PENK, PERP, PFKFB3,
PFN1, PGAM1, PGP, PGR, PGRMC1, PHB1, PHF21A, PHF5A, PHGDH, PHKG1, PHLDA2, PHLPP1, PHLPP2, PIAS1, PIGA, PIGN, PIGU, PIK3CA, PIK3CB, PIK3CD, PIK3CG, PIK3R1, PIK3R3, PIM1, PIN1,
PINK1, PIP, PITX1, PITX2, PIWIL1, PIWIL4, PKD2, PKHD1, PKM, PKN1, PKN2, PKNOX1, PKP1, PKP2, PKP3, PLA2G10, PLA2G15, PLA2G1B, PLA2G2A, PLA2G4A, PLAAT4, PLAC8, PLAG1, PLAGL2, PLAU,
PLAUR, PLB1, PLCB1, PLCE1, PLCH1, PLD2, PLEC, PLEK2, PLEKHG6, PLG, PLIN2, PLK1, PLK2, PLK4, PLN, PLOD2, PLPP1, PLPP4, PLPP5, PLS1, PLXNA1, PMEPA1, PML, PMM2, PMPCA,
PMS1, PMS2, PNKD, PNP, PNPLA2, PNPT1, PODXL, POFUT3, POFUT4, POLD1, POLD3, POLDIP2, POLE, POLE2, POLQ, POLR1D, POLR1H, POLR2D, PON1, POSTN, POTEF, POU2AF1, POU2AF2, POU2AF3, POU2F2,
POU3F2, POU5F1, POU5F1B, POU6F1, PPA1, PPAN, PPARA, PPARG, PPARGC1A, PPIA, PPM1D, PPME1, PPP1R17, PPP1R18, PPP1R21, PPP1R2C, PPP1R8, PPP1R9B, PPP2CA, PPP2R1A, PPP2R1B, PPP3CA, PPP5C, PPT1, PRAME,
PRC1, PRDM1, PRDM16, PRDM2, PRDX1, PRDX3, PRDX4, PRDX5, PREX1, PRKAA1, PRKAA2, PRKAB1, PRKAR1A, PRKCA, PRKCB, PRKCD, PRKCH, PRKCI, PRKCQ, PRKCZ, PRKD1, PRKD2, PRKDC, PRKG2, PRKN,
PRL, PRLR, PRM1, PRM3, PRMT5, PRNP, PROK1, PROM1, PROS1, PRPF19, PRPF31, PRR13, PRRT2, PRSS1, PRSS3, PRSS55, PRTN3, PSAP, PSAT1, PSCA, PSD, PSG2, PSIP1, PSKH2, PSMA7,
PSMD2, PSMD7, PSMD9, PSMG1, PSPH, PSPN, PTCH1, PTEN, PTGER1, PTGER2, PTGER4, PTGES, PTGES3, PTGS1, PTGS2, PTHLH, PTK2, PTK2B, PTK6, PTK7, PTN, PTOV1, PTPA, PTPN11, PTPN13,
PTPN7, PTPRB, PTPRC, PTPRD, PTPRG, PTPRH, PTPRT, PTPRU, PTRH2, PTTG1, PVR, PXN, PYCARD, PYCR1, PYGO2, PYY, QKI, QSOX1, RAB11B, RAB27B, RAB31, RAB38, RAB3GAP1, RAB40B, RAB5A,
RAB5C, RAB8A, RABEPK, RABGEF1, RAC1, RAC3, RAD21, RAD51, RAD51B, RAD52, RAD54B, RAD54L, RAD9A, RAF1, RALBP1, RALY, RAMP2, RANGRF, RAP1A, RAPGEF3, RAPH1, RARA, RARB, RASA1, RASGRF1,
RASSF1, RASSF3, RASSF8, RBBP8, RBL2, RBM10, RBM3, RBM38, RBM39, RBM43, RBM47, RBM5, RBMY1A1, RBMY1D, RBP4, RCC2, RCCD1, RCL1, RCVRN, RDM1, RDX, RECK, RECQL, REG1A, REG1B,
REG3A, REG4, RELA, RELB, REN, RET, RETN, RETREG1, RETREG3, REXO1, REXO2, RFC3, RFC4, RGMB, RGN, RGS11, RGS17, RGS19, RHOA, RHOB, RHOC, RHOJ, RHPN2, RICTOR, RIDA,
RIN1, RIOK3, RIPK1, RIPK3, RIPK4, RIPOR3, RIT1, RMC1, RMDN1, RMDN2, RMDN3, RNASE1, RNASE3, RNASEH2B, RND3, RNF123, RNF19A, RNF39, RNF4, RNF43, RNGTT, RNLS, ROBO1, ROCK1, ROCK2,
ROPN1L, ROR1, ROR2, ROS1, RPE65, RPH3AL, RPL10, RPL10A, RPL13A, RPL17, RPL17-C18orf32, RPL19, RPL27A, RPL36A, RPP14, RPS15A, RPS19, RPS20, RPS6, RPS6KA1, RPS6KA2, RPS6KA6, RPS6KB1, RPS6KC1, RPSA,
RRAD, RRAS, RREB1, RRM1, RRM2, RRM2B, RRS1, RSPO1, RSPO2, RSPO3, RTEL1, RTKN, RTN4IP1, RTN4R, RUFY3, RUNDC3A, RUNX1, RUNX2, RUNX3, RUVBL1, RXRA, S100A1, S100A11, S100A14, S100A16,
S100A2, S100A3, S100A4, S100A6, S100A7, S100A7A, S100A8, S100A9, S100B, S100P, S1PR1, S1PR2, S1PR3, SACK1A, SACK1B, SALL4, SAMD14, SAMHD1, SARNP, SASS6, SAT2, SATB1, SATB2, SBF2, SCAF8,
SCD, SCG3, SCGB1A1, SCGB2A2, SCGB3A2, SCO2, SCT, SCTR, SCYL2, SDC1, SDC2, SDCBP, SDF4, SDHB, SEC31A, SEC61A1, SEL1L, SELE, SELENBP1, SELENOP, SELL, SELP, SEMA4A, SEMA4B, SEMA5A,
SEMA7A, SENP3, SEPHS2, SEPTIN9, SERINC2, SERPINA1, SERPINA7, SERPINB2, SERPINB3, SERPINB4, SERPINE1, SERPINE2, SERPINF1, SESN2, SET, SETD2, SETDB1, SETX, SF3B2, SF3B6, SFN, SFRP1, SFTA2, SFTPA1, SFTPA2,
SFTPB, SFTPC, SFTPD, SFXN1, SGK1, SGK2, SGSM3, SGTA, SH2B1, SH2B3, SH3BGRL3, SH3BP4, SH3GLB1, SH3GLB2, SH3PXD2A, SH3RF1, SHBG, SHH, SHISA3, SHMT1, SHROOM2, SI, SIAH2, SIGLEC7, SIK1,
SIM1, SIN3B, SIPA1L3, SIRT1, SIRT3, SIRT4, SIRT6, SIVA1, SIX1, SIX2, SIX3, SIX4, SIX6, SKI, SKP1, SKP2, SLC11A1, SLC12A1, SLC12A2, SLC12A3, SLC12A5, SLC12A9, SLC15A2, SLC16A1, SLC16A3,
SLC16A4, SLC18A2, SLC19A1, SLC1A5, SLC22A16, SLC22A3, SLC25A1, SLC25A16, SLC25A26, SLC25A3, SLC25A45, SLC28A1, SLC29A1, SLC29A2, SLC2A1, SLC2A10, SLC2A3, SLC2A4, SLC2A5, SLC34A2, SLC35A2, SLC35A4, SLC38A1, SLC39A11, SLC39A3,
SLC3A2, SLC44A1, SLC45A3, SLC4A2, SLC4A4, SLC4A7, SLC52A1, SLC52A2, SLC52A3, SLC5A1, SLC5A2, SLC5A5, SLC5A7, SLC5A8, SLC6A18, SLC6A2, SLC6A8, SLC7A11, SLC7A5, SLC9A6, SLCO1B3, SLCO2A1, SLCO2B1, SLCO4A1, SLCO6A1,
SLIT2, SLIT3, SLK, SLN, SLURP1, SMAD2, SMAD3, SMAD4, SMAD5, SMAD6, SMAD7, SMAD9, SMAGP, SMARCA1, SMARCA2, SMARCA4, SMARCB1, SMARCC1, SMARCD1, SMG1, SMOX, SMTN, SMUG1, SMYD3, SNAI1,
SNAI2, SNCA, SNCG, SND1, SNRPG, SNTG1, SOAT1, SOAT2, SOCS2, SOCS3, SOD1, SOD2, SOS1, SOX10, SOX11, SOX17, SOX18, SOX2, SOX21, SOX30, SOX4, SOX5, SOX6, SOX7, SOX9,
SP1, SPA17, SPAG1, SPAG11A, SPAG11B, SPAG4, SPAG5, SPANXA1, SPANXA2, SPANXC, SPARC, SPART, SPATA19, SPATA2, SPC25, SPDEF, SPEN, SPG7, SPHK1, SPINK1, SPINK7, SPINT1, SPN, SPOCK1, SPOP,
SPP1, SPRR1B, SPRY2, SPRY4, SPSB2, SPTBN1, SPZ1, SQSTM1, SRC, SRCIN1, SREBF1, SRF, SRGN, SRM, SRPK1, SRPK2, SRR, SRRM4, SRSF1, SRSF2, SRY, SST, SSTR2, SSTR4, ST14,
ST18, ST3GAL3, ST3GAL4, ST6GAL1, STAT1, STAT2, STAT3, STAT4, STAT5A, STAT5B, STAT6, STC1, STC2, STIM1, STING1, STIP1, STK11, STK24, STK33, STK39, STK40, STMN1, STOML2, STPG4, STRAP,
STRBP, STS, STXBP3, STXBP6, SUB1, SUCLG2, SULF1, SULF2, SULT1E1, SUMO1, SUN1, SUPT20H, SUPT7L, SUV39H2, SYBU, SYCE1L, SYCP1, SYK, SYMPK, SYNGR2, SYP, SYT1, SYT13, SYTL2, TAC1,
TACC3, TACSTD2, TAF1, TAF1L, TAF4B, TAF8, TAFAZZIN, TAGLN, TAGLN2, TANC1, TAOK1, TAOK2, TAOK3, TAS2R13, TAS2R38, TAT, TBC1D9, TBCK, TBK1, TBL1XR1, TBX2, TBX21, TBX3, TBX5, TCF19,
TCF21, TCF3, TCF4, TCF7L2, TCHP, TCOF1, TDP2, TDRD1, TDRD9, TEAD4, TEK, TEKT5, TENM1, TERF2IP, TERT, TESC, TET1, TET2, TF, TFAM, TFAP2A, TFAP2B, TFAP2C, TFDP1, TFDP2,
TFEB, TFF1, TFF3, TFPI, TFPI2, TFRC, TG, TGFA, TGFB1, TGFBI, TGFBR1, TGFBR2, TGIF2LX, TGM2, THAP7, THBD, THBS1, THBS2, THEM4, THOC1, THSD7A, THY1, TIAM1, TICAM2, TIGAR,
TIMM10, TIMM8A, TIMP1, TIMP2, TIMP3, TIPE2, TJP1, TJP2, TK1, TLE1, TLE5, TLR2, TLR3, TLR4, TLR7, TLR9, TM4SF4, TM7SF2, TM9SF2, TMBIM1, TMC5, TMED10, TMED7, TMED7-TICAM2, TMEM106B,
TMEM238L, TMEM258, TMOD1, TMPRSS2, TMPRSS4, TMSB4X, TMTC1, TNC, TNF, TNFRSF10A, TNFRSF10B, TNFRSF12A, TNFRSF17, TNFRSF1A, TNFRSF1B, TNFRSF25, TNFRSF6B, TNFRSF8, TNFSF10, TNFSF11, TNFSF13, TNIP2, TNK1, TNK2, TNKS,
TNMD, TNNI3K, TNNT1, TNS3, TNS4, TNXB, TOMM40, TOP2A, TOP2B, TOP3A, TOX2, TOX3, TP53, TP53BP1, TP53I3, TP63, TP73, TPD52L2, TPI1, TPM3, TPO, TPPP, TPT1, TPX2, TRAF2,
TRAF3IP3, TRAF4, TRAF6, TRAM1, TRAP, TRAT1, TRIB2, TRIB3, TRIM11, TRIM13, TRIM15, TRIM16, TRIM23, TRIM25, TRIM28, TRIM29, TRIM31, TRIM33, TRIM58, TRIM59, TRIP10, TRIP13, TRIT1, TROAP, TRPA1,
TRPC3, TRPC6, TRPM6, TRPM7, TRPM8, TRPV6, TRRAP, TSBP1, TSC1, TSC2, TSG101, TSHR, TSHZ1, TSPAN1, TSPAN18, TSPY1, TTC21A, TTC22, TTF1, TTK, TTN, TTR, TUBA1C, TUBB, TUBB3,
TUG1, TULP3, TWF1, TWIST1, TXNDC5, TXNIP, TYK2, TYMP, TYMS, TYRP1, U2AF1, UBA2, UBASH3B, UBE2C, UBE2I, UBE2S, UBE2V1, UBL5, UBQLN1, UBR5, UCHL1, UCHL5, UCK2, UCN, UCN2,
UCN3, UCP2, UFL1, UGT1A1, UGT1A3, UGT1A7, UGT2B15, UGT2B17, UGT8, UHRF1, ULK1, UPK3A, UPP1, UQCRC2, UQCRFS1, USF2, USH1C, USHBP1, USP10, USP14, USP18, USP19, USP22, USP25, USP4,
USP8, UTP23, UTP25, UTS2, UTS2R, UVRAG, VAMP2, VASH1, VAV1, VCAM1, VCAN, VCP, VCX, VCX3A, VDAC1, VDR, VEGFA, VEGFC, VEGFD, VGF, VHL, VIM, VIPR1, VMA21, VMA22,
VMP1, VPS51, VSIG1, VSIG10L, VSIG4, VSIR, VTA1, VTI1A, VTN, VWF, WDCP, WDR3, WDR62, WDR77, WDTC1, WEE1, WHR1, WIF1, WLS, WNK1, WNT1, WNT2, WNT3A, WNT5A, WNT5B,
WNT7A, WRN, WT1, WWC1, WWOX, WWP2, WWTR1, XAF1, XAGE1A, XAGE1B, XBP1, XDH, XIAP, XK, XPA, XPC, XPNPEP2, XPO1, XRCC1, XRCC3, XRCC4, XRCC5, XRCC6, XRN1, XXYLT1,
YAP1, YBX1, YPEL3, YTHDC1, YTHDF1, YWHAB, YWHAE, YWHAG, YWHAZ, YY1, YY1AP1, ZBED1, ZBTB20, ZBTB7A, ZCCHC10, ZCCHC8, ZDHHC9, ZEB1, ZEB2, ZFHX4, ZFP36, ZFP42, ZFPM2, ZFX, ZFY,
ZFYVE9, ZG16, ZHX2, ZMIZ1, ZMIZ2, ZNF142, ZNF185, ZNF253, ZNF384, ZNF436, ZNF469, ZNF512, ZNF560, ZNF569, ZNF629, ZNF692, ZNF763, ZNF827, ZNRD2, ZNRF3, ZYG11A

Link: https://www.disgenet.org/browser/0/1/0/C0578438
